Organism: Drosophila melanogaster
Source: Alliance of Genome Resources disease annotations
Evidence codes: IEA electronic annotation

Associated genes (4):
- CG31121 (uncharacterized protein): marker via orthology, IEA based on Abcg2 (Rno)
- CG9701 (uncharacterized protein): marker via orthology, IEA based on Kl (Rno)
- dod (dodo): implicated via orthology, IEA based on Pin1 (Rno)
- Hr96 (Hormone receptor-like in 96): marker via orthology, IEA based on Vdr (Rno)

Further genes annotated to more specific terms (1):
- CG7497 (uncharacterized protein)

Disease: secondary hyperparathyroidism
Abnormally elevated PARATHYROID HORMONE secretion as a response to HYPOCALCEMIA. It is caused by chronic KIDNEY FAILURE or other abnormalities in the controls of bone and mineral metabolism, leading to various BONE DISEASES, such as RENAL OSTEODYSTROPHY.
Identifier: DOID:12466
Synonyms: secondary hyperparathyroidisms
Parent terms: is a hyperparathyroidism
Child terms with annotated genes: secondary hyperparathyroidism of renal origin (1)
